# FAM118B

Organism: Homo sapiens
Source: Harmonizome dataset Pathway Commons Protein-Protein Interactions
Set type: interacting protein
Association: protein-protein associations from low-throughput or high-throughput protein-protein interaction data
Measurement: association by data aggregation

family with sequence similarity 118, member B.  (NCBI Entrez Gene Database, 79607)

Genes (23):
- CTSB (cathepsin B)
- QARS
- SPRED1 (sprouty related EVH1 domain containing 1)
- ZNF746 (zinc finger protein 746)
- ZNF235 (zinc finger protein 235)
- VIM (vimentin)
- NGEF (neuronal guanine nucleotide exchange factor)
- ITFG1 (integrin alpha FG-GAP repeat containing 1)
- CEP126 (centrosomal protein 126)
- RBM48 (RNA binding motif protein 48)
- RASGRP2 (RAS guanyl releasing protein 2)
- MCM3AP (minichromosome maintenance complex component 3 associated protein)
- UBC (ubiquitin C)
- MED31 (mediator complex subunit 31)
- NRF1 (nuclear respiratory factor 1)
- SHC1 (SHC adaptor protein 1)
- FAM20C (FAM20C golgi associated secretory pathway kinase)
- SETDB1 (SET domain bifurcated histone lysine methyltransferase 1)
- TMSB4X (thymosin beta 4 X-linked)
- SEMA5B (semaphorin 5B)
- GNB2 (G protein subunit beta 2)
- ING5 (inhibitor of growth family member 5)
- CEP70 (centrosomal protein 70)

Link: http://www.ncbi.nlm.nih.gov/gene/79607
